dendritic cell migration
Homo sapiens, Harmonizome dataset GO Biological Process Annotations 2025

The movement of a dendritic cell within or between different tissues and organs of the body. (Gene Ontology, GO_0036336)

Link: http://amigo.geneontology.org/amigo/term/GO:0036336
Set type: biological process
Association: gene-biological process associations from curated gene annotations
Measurement: association by literature curation

Genes (19):
- ALOX5 (arachidonate 5-lipoxygenase)
- ASB2 (ankyrin repeat and SOCS box containing 2)
- CCL19 (C-C motif chemokine ligand 19)
- CCL21 (C-C motif chemokine ligand 21)
- CCL5 (C-C motif chemokine ligand 5)
- CCR1 (C-C motif chemokine receptor 1)
- CCR2 (C-C motif chemokine receptor 2)
- CCR5 (C-C motif chemokine receptor 5)
- CCR6 (C-C motif chemokine receptor 6)
- CCR7 (C-C motif chemokine receptor 7)
- CXCR1 (C-X-C motif chemokine receptor 1)
- CXCR2 (C-X-C motif chemokine receptor 2)
- CXCR4 (C-X-C motif chemokine receptor 4)
- EPS8 (EGFR pathway substrate 8, signaling adaptor)
- GPR183 (G protein-coupled receptor 183)
- HMGB1 (high mobility group box 1)
- PIK3CG (phosphatidylinositol-4,5-bisphosphate 3-kinase catalytic subunit gamma)
- TRPM2 (transient receptor potential cation channel subfamily M member 2)
- TRPM4 (transient receptor potential cation channel subfamily M member 4)
